OTX2 (orthodenticle homeobox 2) (part 4 of 4)
Homo sapiens, TFLink, small- and large-scale evidence

Targets, continued:
SLC25A28, SLC25A29, SLC25A3, SLC25A30, SLC25A32, SLC25A33, SLC25A34, SLC25A35, SLC25A36, SLC25A37, SLC25A38, SLC25A39, SLC25A4, SLC25A40, SLC25A42, SLC25A43, SLC25A44, SLC25A45, SLC25A46, SLC25A48, SLC25A5, SLC25A51, SLC25A53, SLC25A6, SLC26A10P,
SLC26A11, SLC26A2, SLC26A4, SLC26A5, SLC26A6, SLC26A7, SLC27A1, SLC27A2, SLC27A4, SLC27A5, SLC27A6, SLC28A3, SLC29A1, SLC29A2, SLC29A3, SLC2A1, SLC2A11, SLC2A12, SLC2A13, SLC2A3, SLC2A4, SLC2A4RG, SLC2A5, SLC2A8, SLC30A1,
SLC30A10, SLC30A3, SLC30A4, SLC30A5, SLC30A6, SLC30A7, SLC30A9, SLC31A1, SLC31A2, SLC33A1, SLC33A2, SLC34A2, SLC35A1, SLC35A2, SLC35A3, SLC35A4, SLC35A5, SLC35B1, SLC35B2, SLC35B3, SLC35B4, SLC35C1, SLC35D1, SLC35D4, SLC35E1,
SLC35E2A, SLC35E2B, SLC35E3, SLC35E4, SLC35F1, SLC35F2, SLC35F5, SLC35F6, SLC35G1, SLC35G6, SLC35H1, SLC36A1, SLC36A2, SLC36A3, SLC36A4, SLC37A3, SLC38A1, SLC38A10, SLC38A11, SLC38A12, SLC38A2, SLC38A3, SLC38A5, SLC38A6, SLC38A7,
SLC38A8, SLC38A9, SLC39A1, SLC39A10, SLC39A11, SLC39A12, SLC39A13, SLC39A14, SLC39A3, SLC39A4, SLC39A6, SLC39A7, SLC39A8, SLC39A9, SLC3A2, SLC40A1, SLC41A1, SLC41A2, SLC41A3, SLC43A1, SLC43A2, SLC43A3, SLC44A1, SLC44A2, SLC44A4,
SLC44A5, SLC45A2, SLC45A3, SLC45A4, SLC46A1, SLC46A3, SLC48A1, SLC49A4, SLC4A10, SLC4A1AP, SLC4A2, SLC4A4, SLC4A5, SLC4A7, SLC4A8, SLC4A9, SLC52A2, SLC5A2, SLC5A3, SLC5A5, SLC5A6, SLC60A1, SLC60A2, SLC61A1, SLC66A1,
SLC66A2, SLC66A3, SLC67A2, SLC68A1, SLC6A12, SLC6A15, SLC6A20, SLC6A3, SLC6A4, SLC6A6, SLC6A9, SLC71A1, SLC71A2, SLC71A3P, SLC75A1, SLC7A1, SLC7A11, SLC7A13, SLC7A6, SLC7A6OS, SLC7A7, SLC7A8, SLC7A9, SLC8A1, SLC8A2,
SLC8A3, SLC8B1, SLC9A1, SLC9A4, SLC9A5, SLC9A6, SLC9A7, SLC9A8, SLC9A9, SLC9B1, SLC9B2, SLC9D1, SLCO1A2, SLCO2A1, SLCO2B1, SLCO3A1, SLCO4A1, SLCO5A1, SLF1, SLF2, SLFN11, SLFN12L, SLFN5, SLFNL1, SLIRP,
SLIRP-OT1, SLIT2, SLIT3, SLITRK1, SLITRK3, SLITRK4, SLITRK6, SLK, SLMAP, SLN, SLTM, SLU7, SLX4, SLX4IP, SLX9, SMAD1, SMAD2, SMAD3, SMAD4, SMAD5, SMAD6, SMAD7, SMAD9, SMAGP, SMAP1,
SMAP2, SMARCA1, SMARCA2, SMARCA4, SMARCA5, SMARCAD1, SMARCAL1, SMARCB1, SMARCC1, SMARCC2, SMARCD1, SMARCD2, SMARCD3, SMARCE1, SMC1A, SMC2, SMC3, SMC4, SMC5, SMC6, SMCHD1, SMCO2, SMCO3, SMCO4, SMCR8,
SMDT1, SMG1, SMG5, SMG6, SMG7, SMG8, SMG9, SMIM10L1, SMIM10L2A, SMIM10L2B, SMIM12, SMIM13, SMIM14, SMIM15, SMIM19, SMIM2, SMIM20, SMIM22, SMIM24, SMIM26, SMIM29, SMIM30, SMIM36, SMIM7, SMIM8,
SMIM9, SMNDC1, SMO, SMOC1, SMOX, SMPD1, SMPD2, SMPD3, SMPD4, SMPDL3A, SMPDL3B, SMR3B, SMTN, SMU1, SMUG1, SMURF1, SMURF2, SMYD1, SMYD2, SMYD3, SMYD4, SMYD5, SNAI2, SNAI3, SNAP23,
SNAP25, SNAP29, SNAP47, SNAP91, SNAPC1, SNAPC2, SNAPC3, SNAPC4, SNAPC5, SNAPIN, SNCA, SNCAIP, SND1, SNED1, SNF8, SNIP1, SNRK, SNRNP200, SNRNP25, SNRNP27, SNRNP35, SNRNP40, SNRNP48, SNRNP70, SNRPA,
SNRPA1, SNRPB, SNRPB2, SNRPC, SNRPD1, SNRPD2, SNRPD3, SNRPE, SNRPF, SNRPG, SNRPN, SNTA1, SNTB1, SNTB2, SNTG1, SNTN, SNU13, SNUPN, SNURF, SNW1, SNX1, SNX10, SNX11, SNX12, SNX13,
SNX14, SNX15, SNX16, SNX17, SNX18, SNX19, SNX21, SNX22, SNX24, SNX25, SNX27, SNX29, SNX3, SNX30, SNX31, SNX32, SNX33, SNX4, SNX5, SNX6, SNX7, SNX8, SOAT1, SOAT2, SOBP,
SOCS1, SOCS2, SOCS3, SOCS4, SOCS5, SOCS6, SOCS7, SOD1, SOD2, SOHLH2, SON, SORBS1, SORBS2, SORBS3, SORCS1, SORCS2, SORD, SORL1, SORT1, SOS1, SOS2, SOWAHC, SOX1, SOX10, SOX11,
SOX12, SOX13, SOX15, SOX2, SOX21, SOX3, SOX4, SOX5, SOX6, SOX7, SOX9, SP1, SP110, SP2, SP3, SP4, SP5, SP6, SP7, SP8, SP9, SPA17, SPAAR, SPACA3, SPACA5,
SPACA6, SPACA9, SPAG1, SPAG16, SPAG17, SPAG4, SPAG5, SPAG6, SPAG7, SPAG8, SPAG9, SPARC, SPARCL1, SPART, SPAST, SPATA1, SPATA12, SPATA13, SPATA17, SPATA18, SPATA2, SPATA20, SPATA24, SPATA2L, SPATA31E1,
SPATA33, SPATA4, SPATA6, SPATA7, SPATC1L, SPATS2, SPATS2L, SPC24, SPC25, SPCS1, SPCS2, SPCS3, SPDL1, SPDYA, SPECC1, SPECC1L, SPEF1, SPEF2, SPEG, SPEN, SPG11, SPG21, SPG7, SPHK1, SPHK2,
SPIC, SPICE1, SPIDR, SPIN1, SPIN2B, SPIN3, SPIN4, SPINDOC, SPINK13, SPINK2, SPINK4, SPINK5, SPINT1, SPINT2, SPIRE1, SPIRE2, SPMAP2L, SPMIP10, SPMIP4, SPMIP8, SPNS1, SPNS2, SPOCD1, SPOCK1, SPOCK2,
SPOCK3, SPON1, SPON2, SPOP, SPOPL, SPOUT1, SPPL2A, SPPL2B, SPPL3, SPR, SPRED1, SPRED2, SPRED3, SPRING, SPRTN, SPRY1, SPRY2, SPRY3, SPRY4, SPRYD3, SPRYD4, SPRYD7, SPSB1, SPSB2, SPSB3,
SPSB4, SPTAN1, SPTB, SPTBN1, SPTBN2, SPTBN4, SPTLC1, SPTLC2, SPTSSA, SPTSSB, SPTY2D1, SQLE, SQOR, SQSTM1, SRA1, SRARP, SRBD1, SRC, SRCAP, SRCIN1, SRD5A1, SRD5A3, SREBF1, SREBF2, SREK1,
SREK1IP1, SRF, SRFBP1, SRGAP1, SRGAP2, SRGAP2C, SRGAP3, SRI, SRM, SRP14, SRP19, SRP54, SRP68, SRP72, SRP9, SRPK1, SRPK2, SRPRA, SRPRB, SRPX, SRPX2, SRR, SRRD, SRRM1, SRRM2,
SRRM3, SRRM4, SRRM5, SRRT, SRSF1, SRSF10, SRSF11, SRSF12, SRSF2, SRSF3, SRSF4, SRSF5, SRSF6, SRSF7, SRSF8, SRSF9, SRXN1, SS18, SS18L1, SS18L2, SSB, SSBP1, SSBP2, SSBP3, SSBP4,
SSH1, SSH2, SSMEM1, SSNA1, SSPN, SSR1, SSR2, SSR3, SSR4, SSRP1, SSTR2, SSTR5, SSU72, SSUH2, SSX2IP, SSX5, ST13, ST18, ST20, ST3GAL1, ST3GAL2, ST3GAL3, ST3GAL4, ST3GAL5, ST3GAL6,
ST6GAL1, ST6GAL2, ST6GALNAC2, ST6GALNAC4, ST6GALNAC5, ST6GALNAC6, ST7, ST7L, ST8SIA1, ST8SIA3, STAB1, STAC, STAG1, STAG2, STAG3, STAM, STAM2, STAMBP, STAMBPL1, STAP1, STAP2, STARD10, STARD13, STARD3, STARD3NL,
STARD4, STARD5, STARD6, STARD7, STARD9, STAT1, STAT2, STAT3, STAT4, STAT6, STAU1, STAU2, STBD1, STC1, STC2, STEAP1, STEAP2, STEAP3, STEEP1, STIL, STIM1, STIM2, STIMATE, STIMATE-MUSTN1, STING1,
STIP1, STK10, STK11, STK11IP, STK16, STK17A, STK17B, STK24, STK25, STK26, STK3, STK32A, STK32B, STK32C, STK33, STK35, STK36, STK38, STK38L, STK39, STK4, STK40, STKLD1, STMN1, STMN3,
STMP1, STN1, STOM, STOML1, STOML2, STON1, STON2, STOX1, STOX2, STPG1, STPG2, STPG4, STRA6, STRADA, STRADB, STRAP, STRBP, STRC, STRIP1, STRIP2, STRN, STRN3, STT3A, STT3B, STUB1,
STUM, STX10, STX12, STX16, STX16-NPEPL1, STX17, STX18, STX1A, STX2, STX3, STX4, STX5, STX6, STX7, STX8, STXBP1, STXBP2, STXBP3, STXBP4, STXBP5, STXBP5L, STXBP6, STYK1, STYX, STYXL1,
SUB1, SUCLA2, SUCLG1, SUCO, SUDS3, SUFU, SUGCT, SUGP1, SUGP2, SUGT1, SULF1, SULF2, SULT1C2, SULT2B1, SULT4A1, SULT6B1, SUMF1, SUMF2, SUMO1, SUMO2, SUMO3, SUN1, SUN2, SUN3, SUN5,
SUOX, SUPT16H, SUPT20H, SUPT3H, SUPT4H1, SUPT5H, SUPT6H, SUPT7L, SUPV3L1, SURF1, SURF2, SURF4, SUSD1, SUSD2, SUSD6, SUV39H1, SUV39H2, SUZ12, SV2B, SV2C, SVBP, SVIL, SVIP, SVOP, SVOPL,
SWAP70, SWI5, SWSAP1, SWT1, SYAP1, SYBU, SYCE2, SYCE3, SYCP1, SYCP2, SYCP2L, SYDE2, SYF2, SYMPK, SYN1, SYN2, SYN3, SYNCRIP, SYNE1, SYNE2, SYNGAP1, SYNGR1, SYNGR2, SYNGR4, SYNJ1,
SYNJ2, SYNJ2BP, SYNJ2BP-COX16, SYNM, SYNPO, SYNPO2, SYNPR, SYNRG, SYP, SYPL1, SYPL2, SYS1, SYS1-DBNDD2, SYT1, SYT10, SYT11, SYT14, SYT16, SYT17, SYT2, SYT3, SYT4, SYT5, SYT6, SYT7,
SYT8, SYTL1, SYTL2, SYTL3, SYTL4, SYVN1, SZRD1, SZT2, TAB1, TAB2, TAB3, TAC1, TAC3, TAC4, TACC1, TACC2, TACC3, TACO1, TACR1, TACR3, TADA1, TADA2B, TADA3, TAF1, TAF10,
TAF11, TAF12, TAF13, TAF15, TAF1A, TAF1B, TAF1C, TAF1D, TAF2, TAF3, TAF4, TAF4B, TAF5, TAF5L, TAF6, TAF6L, TAF7, TAF8, TAF9, TAF9B, TAFA1, TAFA2, TAFA4, TAGLN2, TAGLN3,
TAL1, TALDO1, TAMM41, TANC1, TANC2, TANGO2, TANGO6, TANK, TAOK1, TAOK2, TAOK3, TAP2, TAPBPL, TAPT1, TARBP1, TARBP2, TARDBP, TARS1, TARS2, TARS3, TAS1R1, TAS2R10, TAS2R14, TASOR, TASOR2,
TASP1, TATDN1, TATDN2, TATDN3, TAX1BP1, TAX1BP3, TBC1D1, TBC1D10B, TBC1D12, TBC1D13, TBC1D14, TBC1D15, TBC1D16, TBC1D17, TBC1D19, TBC1D2, TBC1D20, TBC1D22A, TBC1D22B, TBC1D23, TBC1D24, TBC1D25, TBC1D2B, TBC1D30, TBC1D31,
TBC1D32, TBC1D4, TBC1D5, TBC1D7, TBC1D8, TBC1D8B, TBC1D9, TBC1D9B, TBCA, TBCB, TBCC, TBCCD1, TBCD, TBCE, TBCEL, TBCK, TBK1, TBKBP1, TBL1X, TBL1XR1, TBL2, TBL3, TBP, TBPL1, TBR1,
TBX15, TBX18, TBX19, TBX2, TBX20, TBX21, TBX22, TBX3, TBX6, TBXAS1, TCAF1, TCAIM, TCEA1, TCEA2, TCEA3, TCEAL8, TCEAL9, TCEANC, TCEANC2, TCERG1, TCF12, TCF19, TCF24, TCF25, TCF3,
TCF4, TCF7, TCF7L1, TCF7L2, TCFL5, TCHP, TCIM, TCIRG1, TCN2, TCOF1, TCP1, TCP11L1, TCP11L2, TCTA, TCTN1, TCTN3, TDG, TDH, TDP1, TDP2, TDRD12, TDRD3, TDRD6, TDRD7, TDRD9,
TDRKH, TDRP, TEAD1, TEAD2, TEAD3, TEAD4, TEC, TECPR1, TECPR2, TECR, TEDC1, TEDC2, TEF, TEFM, TEKT1, TEKT2, TEKT3, TELO2, TEN1, TENM2, TENM3, TENM4, TENT2, TENT4A, TENT4B,
TENT5A, TENT5B, TENT5C, TEPSIN, TERF1, TERF2, TERF2IP, TESC, TESK1, TESK2, TET1, TET2, TET3, TEX10, TEX12, TEX14, TEX2, TEX22, TEX261, TEX264, TEX30, TEX38, TEX46, TEX51, TEX53,
TEX55, TEX9, TF, TFAM, TFAP2A, TFAP2B, TFAP2C, TFAP4, TFB1M, TFB2M, TFCP2, TFDP1, TFDP2, TFE3, TFEB, TFF1, TFG, TFIP11, TFPI, TFPT, TFRC, TG, TGDS, TGFB1, TGFB2,
TGFB3, TGFBI, TGFBR1, TGFBR3, TGFBRAP1, TGIF1, TGIF2, TGM6, TGOLN2, TGS1, THADA, THAP1, THAP10, THAP11, THAP12, THAP2, THAP3, THAP4, THAP5, THAP6, THAP7, THAP8, THAP9, THBS1, THBS3,
THBS4, THEM4, THEM6, THG1L, THNSL1, THNSL2, THOC1, THOC2, THOC3, THOC5, THOC6, THOP1, THRA, THRAP3, THRB, THSD4, THSD7A, THTPA, THUMPD1, THUMPD2, THUMPD3, THY1, THYN1, TIA1, TIAL1,
TIAM1, TIAM2, TICAM2, TICRR, TIFA, TIGAR, TIGD1, TIGD2, TIGD3, TIGD4, TIGD5, TIGD6, TIGD7, TIGIT, TIMCC, TIMELESS, TIMM10, TIMM10B, TIMM13, TIMM17A, TIMM17B, TIMM21, TIMM22, TIMM23, TIMM23B,
TIMM29, TIMM44, TIMM50, TIMM8A, TIMM8B, TIMM9, TIMMDC1, TIMP1, TIMP2, TIMP3, TIMP4, TINF2, TIPARP, TIPE1, TIPE2, TIPE3, TIPIN, TIPRL, TIRAP, TJAP1, TJP1, TJP2, TJP3, TK1, TK2,
TKFC, TKT, TLCD1, TLCD3B, TLCD5, TLDC2, TLE1, TLE2, TLE3, TLE4, TLE5, TLE6, TLK1, TLK2, TLL1, TLL2, TLN1, TLN2, TLNRD1, TLR1, TLR10, TLR3, TLR5, TLR6, TLX2,
TLX3, TM2D1, TM2D2, TM2D3, TM4SF18, TM4SF20, TM4SF4, TM6SF1, TM7SF2, TM7SF3, TM9SF1, TM9SF2, TM9SF3, TM9SF4, TMA16, TMA7, TMBIM1, TMBIM4, TMBIM6, TMC1, TMC4, TMC5, TMC6, TMC7, TMC8,
TMCC1, TMCC2, TMCC3, TMCO1, TMCO6, TMED1, TMED10, TMED2, TMED3, TMED4, TMED5, TMED7, TMED8, TMED9, TMEFF1, TMEFF2, TMEM101, TMEM102, TMEM105, TMEM106A, TMEM106B, TMEM106C, TMEM107, TMEM108, TMEM109,
TMEM11, TMEM115, TMEM116, TMEM117, TMEM120A, TMEM120B, TMEM121B, TMEM123, TMEM126A, TMEM126B, TMEM127, TMEM128, TMEM129, TMEM130, TMEM131, TMEM131L, TMEM132A, TMEM132B, TMEM132E, TMEM134, TMEM135, TMEM138, TMEM139, TMEM141, TMEM143,
TMEM144, TMEM145, TMEM147, TMEM14A, TMEM14B, TMEM14C, TMEM14EP, TMEM150A, TMEM150C, TMEM160, TMEM161A, TMEM161B, TMEM164, TMEM165, TMEM167A, TMEM167B, TMEM169, TMEM170A, TMEM170B, TMEM171, TMEM175, TMEM176A, TMEM177, TMEM178A, TMEM178B,
TMEM179B, TMEM18, TMEM181, TMEM182, TMEM183A, TMEM184A, TMEM184B, TMEM184C, TMEM185A, TMEM186, TMEM187, TMEM192, TMEM198, TMEM200A, TMEM200B, TMEM200C, TMEM201, TMEM203, TMEM205, TMEM208, TMEM209, TMEM213, TMEM214, TMEM215, TMEM216,
TMEM217, TMEM218, TMEM219, TMEM220, TMEM222, TMEM223, TMEM225, TMEM230, TMEM231, TMEM232, TMEM233, TMEM234, TMEM237, TMEM238, TMEM238L, TMEM242, TMEM243, TMEM244, TMEM245, TMEM248, TMEM25, TMEM250, TMEM252, TMEM253, TMEM254,
TMEM255B, TMEM256, TMEM256-PLSCR3, TMEM258, TMEM259, TMEM260, TMEM263, TMEM266, TMEM267, TMEM268, TMEM269, TMEM272, TMEM273, TMEM33, TMEM35B, TMEM37, TMEM38A, TMEM38B, TMEM39A, TMEM39B, TMEM41A, TMEM41B, TMEM42, TMEM43, TMEM44,
TMEM45A, TMEM47, TMEM50A, TMEM50B, TMEM51, TMEM52, TMEM52B, TMEM53, TMEM59, TMEM60, TMEM63B, TMEM63C, TMEM65, TMEM67, TMEM68, TMEM69, TMEM70, TMEM72, TMEM74, TMEM78, TMEM79, TMEM80, TMEM86A, TMEM87A, TMEM87B,
TMEM88, TMEM8B, TMEM9, TMEM91, TMEM92, TMEM94, TMEM95, TMEM97, TMEM9B, TMF1, TMLHE, TMOD1, TMOD3, TMPO, TMPPE, TMPRSS11E, TMPRSS2, TMPRSS3, TMSB10, TMSB15A, TMSB15B, TMSB4X, TMSB4Y, TMT1A, TMT1B,
TMTC1, TMTC2, TMTC3, TMTC4, TMUB1, TMUB2, TMX1, TMX2, TMX3, TMX4, TNC, TNFAIP1, TNFAIP3, TNFAIP8, TNFRSF10B, TNFRSF12A, TNFRSF17, TNFRSF19, TNFRSF1A, TNFRSF21, TNFRSF9, TNFSF18, TNFSF8, TNFSF9, TNIK,
TNIP1, TNIP2, TNIP3, TNK1, TNK2, TNKS, TNKS2, TNMD, TNNC2, TNNI1, TNNI3K, TNNT1, TNNT2, TNPO1, TNPO2, TNPO3, TNR, TNRC18, TNRC6A, TNRC6B, TNRC6C, TNS1, TNS2, TOB1, TOB2,
TOE1, TOGARAM1, TOGARAM2, TOLLIP, TOM1, TOM1L1, TOM1L2, TOMM20, TOMM22, TOMM34, TOMM40, TOMM40L, TOMM5, TOMM6, TOMM7, TOMM70, TONSL, TOP1, TOP1MT, TOP2A, TOP2B, TOP3A, TOP3B, TOP6BL, TOPBP1,
TOPORS, TOR1A, TOR1AIP1, TOR1AIP2, TOR1B, TOR2A, TOR3A, TOR4A, TOX2, TOX3, TOX4, TP53, TP53BP1, TP53BP2, TP53I11, TP53I13, TP53I3, TP53INP1, TP53INP2, TP53RK, TP53TG5, TP73, TPBG, TPCN1, TPCN2,
TPD52, TPD52L1, TPD52L2, TPGS1, TPGS2, TPH1, TPH2, TPI1, TPK1, TPM1, TPM2, TPM3, TPM4, TPMT, TPP1, TPP2, TPPP3, TPR, TPRA1, TPRG1, TPRG1L, TPRKB, TPRN, TPRX1, TPST1,
TPST2, TPT1, TPX2, TRA2A, TRA2B, TRABD, TRABD2A, TRABD2B, TRAC, TRADD, TRAF2, TRAF3, TRAF3IP2, TRAF4, TRAF5, TRAF6, TRAF7, TRAFD1, TRAIP, TRAJ13, TRAJ14, TRAJ21, TRAJ22, TRAJ23, TRAJ25,
TRAJ26, TRAJ27, TRAJ32, TRAJ33, TRAJ34, TRAJ37, TRAJ38, TRAJ39, TRAJ41, TRAJ42, TRAJ49, TRAJ50, TRAJ52, TRAJ54, TRAJ56, TRAJ57, TRAJ59, TRAJ6, TRAJ61, TRAK1, TRAK2, TRAM1, TRAM2, TRAP1, TRAPPC1,
TRAPPC11, TRAPPC12, TRAPPC13, TRAPPC14, TRAPPC2, TRAPPC2B, TRAPPC2L, TRAPPC3, TRAPPC4, TRAPPC5, TRAPPC6A, TRAPPC6B, TRAPPC8, TRAPPC9, TRAV13-2, TRAV18, TRAV39, TRAV4, TRAV40, TRAV41, TRAV5, TRAV6, TRAV8-6, TRBC2, TRBJ1-6,
TRBV13, TRBV20-1, TRBV20OR9-2, TRBV23-1, TRBV25-1, TRBV27, TRBV28, TRBV5-5, TRBV5-7, TRBV6-1, TRBV6-2, TRBV6-4, TRBV6-5, TRBV6-6, TRBV6-7, TRBV6-8, TRBV7-3, TRDMT1, TRDN, TRERF1, TREX1, TRGV3, TRGV4, TRGV5, TRGV9,
TRHDE, TRIAP1, TRIB1, TRIB2, TRIB3, TRIL, TRIM11, TRIM13, TRIM15, TRIM16, TRIM2, TRIM23, TRIM24, TRIM25, TRIM26, TRIM27, TRIM28, TRIM29, TRIM3, TRIM32, TRIM33, TRIM35, TRIM36, TRIM37, TRIM38,
TRIM39, TRIM4, TRIM41, TRIM44, TRIM45, TRIM46, TRIM47, TRIM48, TRIM5, TRIM51, TRIM52, TRIM54, TRIM56, TRIM58, TRIM59, TRIM62, TRIM64C, TRIM65, TRIM66, TRIM67, TRIM68, TRIM69, TRIM71, TRIM9, TRIML2,
TRIO, TRIOBP, TRIP10, TRIP11, TRIP12, TRIP13, TRIP4, TRIQK, TRIR, TRIT1, TRMO, TRMT1, TRMT10A, TRMT10B, TRMT10C, TRMT11, TRMT112, TRMT13, TRMT1L, TRMT2A, TRMT44, TRMT5, TRMT6, TRMT61A, TRMT61B,
TRMT9B, TRMU, TRNAU1AP, TRNP1, TRNT1, TRO, TROAP, TRPC1, TRPC4AP, TRPC5OS, TRPC7, TRPM1, TRPM3, TRPM4, TRPM6, TRPM7, TRPM8, TRPS1, TRPT1, TRPV2, TRPV3, TRPV4, TRRAP, TRUB1, TRUB2,
TSACC, TSC1, TSC2, TSC22D1, TSC22D2, TSC22D4, TSEN15, TSEN2, TSEN34, TSEN54, TSFM, TSG101, TSGA10, TSHB, TSHR, TSHZ1, TSHZ2, TSKU, TSLIG1, TSLIG2, TSLIG3A, TSLIG3B, TSLIG3C, TSLP, TSN,
TSNARE1, TSNAX, TSNAX-DISC1, TSNAXIP1, TSPAN1, TSPAN10, TSPAN11, TSPAN12, TSPAN13, TSPAN14, TSPAN15, TSPAN16, TSPAN17, TSPAN18, TSPAN19, TSPAN2, TSPAN3, TSPAN31, TSPAN33, TSPAN4, TSPAN5, TSPAN6, TSPAN7, TSPAN8, TSPAN9,
TSPEAR, TSPO, TSPOAP1, TSPYL1, TSPYL2, TSPYL4, TSR1, TSR2, TSR3, TSSC4, TSSK1B, TSSK3, TSSK4, TSSK6, TST, TSTD2, TSTD3P, TTBK2, TTC1, TTC12, TTC13, TTC14, TTC16, TTC17, TTC19,
TTC21A, TTC21B, TTC23, TTC23L, TTC24, TTC27, TTC28, TTC29, TTC3, TTC31, TTC32, TTC33, TTC38, TTC39A, TTC39B, TTC39C, TTC4, TTC5, TTC6, TTC7A, TTC7B, TTC8, TTC9, TTC9C, TTF1,
TTF2, TTI1, TTI2, TTK, TTL, TTLL1, TTLL11, TTLL12, TTLL13, TTLL3, TTLL4, TTLL5, TTLL6, TTLL7, TTLL9, TTN, TTPA, TTPAL, TTR, TTYH1, TTYH2, TTYH3, TUB, TUBA1A, TUBA1B,
TUBA1C, TUBA4A, TUBA4B, TUBB, TUBB2A, TUBB2B, TUBB3, TUBB4B, TUBD1, TUBE1, TUBG1, TUBG2, TUBGCP2, TUBGCP3, TUBGCP4, TUBGCP5, TUBGCP6, TUFM, TUFT1, TULP1, TULP2, TULP3, TULP4, TUSC1, TUSC2,
TUSC3, TUT1, TUT4, TUT7, TVP23B, TWF1, TWF2, TWIST1, TWNK, TWSG1, TXK, TXLNA, TXLNB, TXLNG, TXN, TXN2, TXNDC11, TXNDC12, TXNDC15, TXNDC16, TXNDC17, TXNDC5, TXNDC8, TXNDC9, TXNIP,
TXNL1, TXNL4A, TXNL4B, TXNRD1, TXNRD2, TXNRD3, TYK2, TYMS, TYR, TYRP1, TYSND1, TYW1, TYW1B, TYW2, TYW3, TYW5, TZMP1, U2AF1L4, U2AF2, U2SURP, UACA, UAP1, UBA1, UBA2, UBA3,
UBA5, UBA52, UBA6, UBA7, UBAC1, UBAC2, UBALD1, UBALD2, UBAP1, UBAP1L, UBAP2, UBAP2L, UBASH3B, UBB, UBC, UBE2A, UBE2B, UBE2C, UBE2D1, UBE2D2, UBE2D3, UBE2D4, UBE2E1, UBE2E2, UBE2E3,
UBE2F, UBE2F-SCLY, UBE2G1, UBE2G2, UBE2H, UBE2I, UBE2J1, UBE2J2, UBE2K, UBE2L3, UBE2L5, UBE2L6, UBE2M, UBE2N, UBE2O, UBE2Q1, UBE2Q2, UBE2R2, UBE2S, UBE2T, UBE2V1, UBE2V2, UBE2W, UBE2Z, UBE3A,
UBE3B, UBE3C, UBE3D, UBE4A, UBE4B, UBFD1, UBIAD1, UBL3, UBL5, UBL7, UBLCP1, UBN1, UBN2, UBOX5, UBP1, UBQLN1, UBQLN2, UBQLN4, UBR1, UBR2, UBR3, UBR4, UBR5, UBR7, UBTD1,
UBTD2, UBTF, UBXN1, UBXN11, UBXN2A, UBXN2B, UBXN4, UBXN6, UBXN7, UBXN8, UCHL1, UCHL3, UCHL5, UCK1, UCK2, UCKL1, UCP2, UEVLD, UFC1, UFD1, UFL1, UFM1, UFSP1, UFSP2, UGCG,
UGDH, UGGT1, UGGT2, UGP2, UGT2B7, UGT3A1, UGT3A2, UHMK1, UHRF1, UHRF2, UIMC1, ULBP1, ULBP2, ULK1, ULK2, ULK3, ULK4, UMAD1, UMPS, UNC119, UNC119B, UNC13A, UNC13B, UNC13C, UNC13D,
UNC45A, UNC50, UNC5A, UNC5B, UNC5C, UNC5D, UNC79, UNC80, UNC93B1, UNCX, UNG, UNK, UNKL, UPF1, UPF2, UPF3A, UPF3B, UPK2, UPK3B, UPK3BL1, UPP1, UPP2, UPRT, UQCC1, UQCC2,
UQCC3, UQCC4, UQCC5, UQCC6, UQCR10, UQCR11, UQCRB, UQCRC1, UQCRC2, UQCRFS1, UQCRH, UQCRQ, URB1, URB2, URGCP, URI1, URM1, UROD, UROS, USB1, USE1, USF1, USF2, USF3, USH2A,
USO1, USP1, USP11, USP12, USP13, USP14, USP15, USP16, USP19, USP2, USP20, USP21, USP22, USP24, USP25, USP27X, USP28, USP3, USP30, USP31, USP32, USP33, USP34, USP35, USP36,
USP37, USP38, USP39, USP4, USP40, USP42, USP43, USP44, USP45, USP46, USP47, USP48, USP49, USP5, USP51, USP53, USP54, USP6, USP6NL, USP7, USP8, USP9X, USP9Y, USPL1, UST,
UTP11, UTP14A, UTP15, UTP18, UTP20, UTP23, UTP25, UTP3, UTP4, UTP6, UTRN, UTS2, UTS2B, UTY, UVRAG, UVSSA, UXS1, UXT, VAC14, VAMP1, VAMP2, VAMP4, VAMP7, VAMP8, VANGL1,
VANGL2, VAPA, VAPB, VARS1, VARS2, VASH1, VASH2, VASN, VASP, VAT1, VAT1L, VAV2, VAV3, VAX1, VAX2, VBP1, VCAN, VCF1, VCF2, VCL, VCP, VCPIP1, VCPKMT, VDAC1, VDAC2,
VDAC3, VDR, VEGFA, VEGFC, VEGFD, VENTX, VEPH1, VEZF1, VEZT, VGF, VGLL2, VGLL3, VGLL4, VHL, VIM, VIPAS39, VIPR1, VIRMA, VKORC1, VLDLR, VMA12, VMA21, VMA22, VMAC, VMO1,
VMP1, VOPP1, VPS11, VPS13A, VPS13B, VPS13C, VPS13D, VPS16, VPS18, VPS25, VPS26A, VPS26B, VPS26C, VPS28, VPS29, VPS33A, VPS33B, VPS35, VPS35L, VPS36, VPS37A, VPS37B, VPS37C, VPS37D, VPS39,
VPS41, VPS45, VPS4A, VPS4B, VPS50, VPS51, VPS52, VPS53, VPS54, VPS72, VPS8, VPS9D1, VRK1, VRK2, VRK3, VRTN, VSIG1, VSIG10, VSIG10L, VSIR, VSNL1, VSTM2A, VTA1, VTCN1, VTI1A,
VTI1B, VTN, VWA1, VWA5A, VWA5B1, VWA5B2, VWA7, VWA8, VWC2L, VWCE, VWDE, VWF, VXN, WAC, WAPL, WARS1, WARS2, WAS, WASF1, WASF2, WASF3, WASHC2A, WASHC2C, WASHC3, WASHC4,
WASHC5, WASL, WBP1, WBP11, WBP1L, WBP2, WBP4, WDCP, WDFY1, WDFY2, WDFY3, WDHD1, WDPCP, WDR1, WDR11, WDR12, WDR13, WDR17, WDR18, WDR19, WDR20, WDR24, WDR25, WDR26, WDR27,
WDR3, WDR31, WDR33, WDR35, WDR36, WDR37, WDR38, WDR4, WDR41, WDR43, WDR44, WDR45, WDR45B, WDR46, WDR47, WDR48, WDR49, WDR5, WDR53, WDR54, WDR55, WDR59, WDR5B, WDR6, WDR62,
WDR64, WDR7, WDR70, WDR73, WDR74, WDR75, WDR76, WDR77, WDR81, WDR82, WDR83, WDR83OS, WDR87, WDR89, WDR90, WDR91, WDSUB1, WDTC1, WEE1, WFDC10B, WFDC3, WFDC6, WFIKKN1, WFIKKN2, WFS1,
WHAMM, WHR1, WHRN, WIPF1, WIPF2, WIPI1, WIPI2, WIZ, WLS, WNK1, WNK2, WNK3, WNT10A, WNT11, WNT2B, WNT5A, WNT5B, WNT8B, WNT9A, WNT9B, WRAP53, WRAP73, WRN, WRNIP1, WSB1,
WSB2, WSCD1, WSCD2, WT1, WTAP, WTIP, WWC1, WWC2, WWC3, WWOX, WWP1, WWP2, WWTR1, XAB2, XAF1, XBP1, XIAP, XK, XKR5, XKR6, XKR7, XKR8, XKR9, XKRX, XPA,
XPC, XPNPEP1, XPNPEP3, XPO1, XPO4, XPO5, XPO6, XPO7, XPOT, XPR1, XRCC1, XRCC2, XRCC3, XRCC4, XRCC5, XRCC6, XRN1, XRN2, XRRA1, XTBD1, XXYLT1, XYLB, XYLT1, XYLT2, YAE1,
YAF2, YAP1, YARS1, YARS2, YBX1, YBX2, YBX3, YDJC, YEATS2, YEATS4, YES1, YIF1A, YIF1B, YIPF1, YIPF2, YIPF3, YIPF4, YIPF5, YIPF6, YIPF7, YJU2, YJU2B, YKT6, YLPM1, YME1L1,
YOD1, YPEL1, YPEL2, YPEL3, YPEL5, YRDC, YTHDC1, YTHDC2, YTHDF1, YTHDF2, YTHDF3, YWHAB, YWHAE, YWHAG, YWHAH, YWHAQ, YWHAZ, YY1, YY1AP1, ZACN, ZAR1L, ZBBX, ZBED11, ZBED3, ZBED4,
ZBED5, ZBED6, ZBED8, ZBED8L, ZBTB1, ZBTB10, ZBTB11, ZBTB12, ZBTB14, ZBTB17, ZBTB18, ZBTB2, ZBTB20, ZBTB21, ZBTB22, ZBTB24, ZBTB25, ZBTB26, ZBTB3, ZBTB33, ZBTB34, ZBTB35, ZBTB37, ZBTB38, ZBTB39,
ZBTB4, ZBTB40, ZBTB41, ZBTB42, ZBTB43, ZBTB44, ZBTB45, ZBTB48, ZBTB49, ZBTB5, ZBTB6, ZBTB7A, ZBTB7B, ZBTB7C, ZBTB8A, ZBTB8B, ZBTB9, ZC2HC1A, ZC2HC1C, ZC3H10, ZC3H11A, ZC3H12A, ZC3H12C, ZC3H12D, ZC3H13,
ZC3H14, ZC3H15, ZC3H18, ZC3H3, ZC3H4, ZC3H6, ZC3H7A, ZC3H7B, ZC3H8, ZC3HC1, ZC4H2, ZCCHC10, ZCCHC12, ZCCHC14, ZCCHC17, ZCCHC2, ZCCHC24, ZCCHC4, ZCCHC7, ZCCHC8, ZCCHC9, ZCRB1, ZCWPW1, ZCWPW2, ZDBF2,
ZDHHC1, ZDHHC11, ZDHHC11B, ZDHHC12, ZDHHC13, ZDHHC14, ZDHHC16, ZDHHC17, ZDHHC18, ZDHHC2, ZDHHC20, ZDHHC21, ZDHHC22, ZDHHC23, ZDHHC24, ZDHHC3, ZDHHC4, ZDHHC5, ZDHHC6, ZDHHC8, ZDHHC9, ZEB1, ZEB2, ZER1, ZFAND1,
ZFAND2A, ZFAND2B, ZFAND3, ZFAND4, ZFAND5, ZFAND6, ZFAT, ZFC3H1, ZFHX2, ZFHX3, ZFHX4, ZFP1, ZFP14, ZFP2, ZFP28, ZFP3, ZFP30, ZFP36L1, ZFP36L2, ZFP37, ZFP41, ZFP42, ZFP57, ZFP62, ZFP64,
ZFP69, ZFP69B, ZFP82, ZFP90, ZFP91, ZFP91-CNTF, ZFPL1, ZFPM1, ZFPM2, ZFR, ZFTRAF1, ZFY, ZFYVE1, ZFYVE16, ZFYVE19, ZFYVE21, ZFYVE26, ZFYVE27, ZFYVE28, ZFYVE9, ZGPAT, ZGRF1, ZHX1, ZHX1-C8orf76, ZHX2,
ZHX3, ZIC1, ZIC2, ZIC3, ZIC4, ZIC5, ZIK1, ZIM2, ZKSCAN1, ZKSCAN2, ZKSCAN3, ZKSCAN4, ZKSCAN5, ZKSCAN7, ZKSCAN8, ZMAT1, ZMAT2, ZMAT3, ZMAT4, ZMAT5, ZMIZ1, ZMIZ2, ZMPSTE24, ZMYM1, ZMYM2,
ZMYM3, ZMYM4, ZMYM5, ZMYM6, ZMYND10, ZMYND11, ZMYND12, ZMYND19, ZMYND8, ZNF10, ZNF100, ZNF101, ZNF106, ZNF107, ZNF112, ZNF114, ZNF117, ZNF12, ZNF121, ZNF124, ZNF132, ZNF133, ZNF134, ZNF135, ZNF136,
ZNF138, ZNF14, ZNF140, ZNF141, ZNF142, ZNF143, ZNF146, ZNF148, ZNF154, ZNF155, ZNF16, ZNF160, ZNF165, ZNF17, ZNF174, ZNF175, ZNF177, ZNF18, ZNF180, ZNF181, ZNF182, ZNF184, ZNF185, ZNF189, ZNF19,
ZNF195, ZNF197, ZNF2, ZNF20, ZNF200, ZNF202, ZNF205, ZNF207, ZNF211, ZNF212, ZNF213, ZNF214, ZNF215, ZNF217, ZNF219, ZNF22, ZNF221, ZNF222, ZNF223, ZNF224, ZNF225, ZNF226, ZNF227, ZNF229, ZNF23,
ZNF230, ZNF232, ZNF234, ZNF235, ZNF236, ZNF239, ZNF24, ZNF248, ZNF25, ZNF250, ZNF251, ZNF253, ZNF254, ZNF256, ZNF26, ZNF260, ZNF263, ZNF264, ZNF266, ZNF267, ZNF268, ZNF273, ZNF274, ZNF276, ZNF277,
ZNF28, ZNF280A, ZNF280B, ZNF280C, ZNF280D, ZNF281, ZNF282, ZNF283, ZNF284, ZNF285, ZNF286A, ZNF286B, ZNF287, ZNF292, ZNF296, ZNF3, ZNF30, ZNF302, ZNF304, ZNF317, ZNF318, ZNF319, ZNF32, ZNF320, ZNF321P,
ZNF322, ZNF324, ZNF324B, ZNF326, ZNF329, ZNF331, ZNF333, ZNF334, ZNF335, ZNF337, ZNF33A, ZNF33B, ZNF34, ZNF341, ZNF343, ZNF345, ZNF346, ZNF347, ZNF35, ZNF350, ZNF354A, ZNF354B, ZNF354C, ZNF358, ZNF362,
ZNF365, ZNF367, ZNF37A, ZNF382, ZNF383, ZNF384, ZNF385A, ZNF385B, ZNF385C, ZNF385D, ZNF391, ZNF394, ZNF395, ZNF396, ZNF397, ZNF398, ZNF404, ZNF407, ZNF408, ZNF41, ZNF410, ZNF414, ZNF415, ZNF416, ZNF417,
ZNF418, ZNF419, ZNF420, ZNF423, ZNF425, ZNF426, ZNF428, ZNF429, ZNF43, ZNF430, ZNF431, ZNF432, ZNF433, ZNF436, ZNF438, ZNF439, ZNF44, ZNF440, ZNF441, ZNF442, ZNF443, ZNF444, ZNF445, ZNF446, ZNF449,
ZNF45, ZNF451, ZNF460, ZNF461, ZNF462, ZNF468, ZNF470, ZNF471, ZNF473, ZNF474, ZNF48, ZNF480, ZNF483, ZNF484, ZNF485, ZNF486, ZNF487, ZNF488, ZNF490, ZNF491, ZNF492, ZNF493, ZNF496, ZNF497, ZNF500,
ZNF501, ZNF502, ZNF503, ZNF506, ZNF507, ZNF510, ZNF511, ZNF511-PRAP1, ZNF512, ZNF513, ZNF514, ZNF516, ZNF517, ZNF518A, ZNF518B, ZNF519, ZNF521, ZNF524, ZNF525, ZNF526, ZNF527, ZNF528, ZNF529, ZNF530, ZNF532,
ZNF536, ZNF540, ZNF543, ZNF544, ZNF546, ZNF547, ZNF548, ZNF549, ZNF550, ZNF551, ZNF552, ZNF554, ZNF555, ZNF557, ZNF558, ZNF559, ZNF561, ZNF562, ZNF563, ZNF564, ZNF565, ZNF566, ZNF567, ZNF568, ZNF569,
ZNF57, ZNF570, ZNF571, ZNF572, ZNF573, ZNF574, ZNF575, ZNF576, ZNF577, ZNF578, ZNF579, ZNF580, ZNF581, ZNF582, ZNF583, ZNF584, ZNF585A, ZNF585B, ZNF586, ZNF587, ZNF587B, ZNF589, ZNF593, ZNF594, ZNF596,
ZNF597, ZNF598, ZNF599, ZNF600, ZNF605, ZNF606, ZNF607, ZNF608, ZNF609, ZNF610, ZNF611, ZNF613, ZNF614, ZNF615, ZNF616, ZNF619, ZNF620, ZNF621, ZNF622, ZNF623, ZNF624, ZNF625, ZNF625-ZNF20, ZNF626, ZNF627,
ZNF628, ZNF629, ZNF630, ZNF638, ZNF639, ZNF641, ZNF644, ZNF646, ZNF649, ZNF652, ZNF653, ZNF654, ZNF655, ZNF658, ZNF66, ZNF660, ZNF664, ZNF665, ZNF667, ZNF668, ZNF669, ZNF670, ZNF670-ZNF695, ZNF672, ZNF674,
ZNF675, ZNF677, ZNF678, ZNF679, ZNF680, ZNF681, ZNF682, ZNF683, ZNF684, ZNF687, ZNF688, ZNF689, ZNF69, ZNF691, ZNF692, ZNF695, ZNF696, ZNF697, ZNF699, ZNF7, ZNF70, ZNF700, ZNF701, ZNF703, ZNF704,
ZNF705A, ZNF705EP, ZNF706, ZNF707, ZNF708, ZNF709, ZNF71, ZNF711, ZNF713, ZNF714, ZNF716, ZNF717, ZNF718, ZNF721, ZNF724, ZNF726, ZNF727, ZNF730, ZNF736, ZNF737, ZNF738, ZNF74, ZNF740, ZNF747, ZNF749,
ZNF75A, ZNF75D, ZNF76, ZNF761, ZNF763, ZNF764, ZNF765, ZNF766, ZNF768, ZNF77, ZNF770, ZNF771, ZNF772, ZNF773, ZNF774, ZNF775, ZNF776, ZNF778, ZNF780A, ZNF780B, ZNF781, ZNF782, ZNF784, ZNF785, ZNF786,
ZNF787, ZNF788P, ZNF789, ZNF79, ZNF790, ZNF791, ZNF792, ZNF793, ZNF799, ZNF8, ZNF800, ZNF804A, ZNF804B, ZNF805, ZNF808, ZNF81, ZNF813, ZNF814, ZNF816, ZNF821, ZNF823, ZNF827, ZNF829, ZNF83, ZNF830,
ZNF831, ZNF835, ZNF836, ZNF837, ZNF839, ZNF84, ZNF841, ZNF843, ZNF844, ZNF845, ZNF846, ZNF85, ZNF850, ZNF852, ZNF853, ZNF860, ZNF862, ZNF865, ZNF875, ZNF878, ZNF879, ZNF880, ZNF891, ZNF90, ZNF91,
ZNF92, ZNF93, ZNFX1, ZNG1A, ZNG1B, ZNG1C, ZNG1E, ZNHIT1, ZNHIT2, ZNHIT3, ZNHIT6, ZNRD2, ZNRF1, ZNRF2, ZNRF3, ZP3, ZPBP, ZPLD1, ZPR1, ZRANB1, ZRANB2, ZRANB3, ZRSR2, ZSCAN1, ZSCAN12,
ZSCAN16, ZSCAN18, ZSCAN2, ZSCAN20, ZSCAN21, ZSCAN22, ZSCAN23, ZSCAN25, ZSCAN26, ZSCAN29, ZSCAN30, ZSCAN31, ZSCAN32, ZSCAN5A, ZSCAN5B, ZSCAN9, ZSWIM1, ZSWIM2, ZSWIM3, ZSWIM4, ZSWIM6, ZSWIM7, ZSWIM8, ZSWIM9, ZUP1,
ZW10, ZWILCH, ZWINT, ZXDA, ZXDB, ZXDC, ZYG11A, ZYG11B, ZYX, ZZEF1, ZZZ3
